Gene set: AIRE
Species: Homo sapiens
Database: Enrichr library BioPlex 2017
Set type: proteins that physically interact with the named protein or belong to its complex
Resource: http://bioplex.hms.harvard.edu/

Genes (12):
ACP3, ALOX12B, ASAH1, CPA4, CREG1, CTSH, GDPD3, GM2A, S100A7, S100A9, SDR9C7, TGM1
